# GO0006461 protein complex assembly

Organism: Mus musculus
Source: miEAA, miRWalk GO mature

microRNAs (26):
- mmu-let-7b-5p
- mmu-miR-124-3p
- mmu-miR-136-5p
- mmu-miR-145a-5p
- mmu-miR-146a-5p
- mmu-miR-149-5p
- mmu-miR-15a-5p
- mmu-miR-16-5p
- mmu-miR-181a-5p
- mmu-miR-181b-5p
- mmu-miR-19b-3p
- mmu-miR-219a-5p
- mmu-miR-223-3p
- mmu-miR-23b-3p
- mmu-miR-24-3p
- mmu-miR-26a-5p
- mmu-miR-30e-5p
- mmu-miR-324-3p
- mmu-miR-340-5p
- mmu-miR-34b-5p
- mmu-miR-425-5p
- mmu-miR-449a-5p
- mmu-miR-483-3p
- mmu-miR-541-5p
- mmu-miR-7b-5p
- mmu-miR-9-5p
